increased protein phosphorylation during mitotic prometaphase
Schizosaccharomyces pombe, PomBase single-locus phenotype annotations

A cellular process phenotype observed in the vegetative growth phase of the life cycle in which the phosphorylation of one or more specific proteins, or of specific protein sites, occurs to a greater extent than normal during prometaphase of mitosis.

Identifier: FYPO:0002648
Synonyms: increased protein phosphorylation during mitotic prometaphase during vegetative growth; increased protein phosphorylation during prometaphase of mitosis
Parent terms: is a increased protein phosphorylation during vegetative growth

Genes whose perturbation gives this phenotype (1):
- clp1 (Cdc14 family protein phosphatase Clp1): clp1delta (deletion, Electrophoretic mobility shift assay data) PMID:22065639
